Curated Gene Ontology annotations of one organism
Evidence codes: ISS sequence or structural similarity

NADH dehydrogenase (ubiquinone) activity (molecular function, GO:0008137)
- MT-ND4L (NADH-ubiquinone oxidoreductase chain 4L): enables, ISS

cytochrome-c oxidase activity (molecular function, GO:0004129)
- MT-CO2 (Cytochrome c oxidase subunit 2): enables, ISS; contributes to, ISS

mitochondrial inner membrane (cellular component, GO:0005743)
- MT-ND4L: located in, ISS
- MT-CO2: located in, ISS
- MT-CYB (Cytochrome b): located in, ISS

plasma membrane (cellular component, GO:0005886)
- MC1R (Melanocyte-stimulating hormone receptor): located in, ISS

respiratory chain complex I (cellular component, GO:0045271)
- MT-ND4L: part of, ISS

respiratory chain complex IV (cellular component, GO:0045277)
- MT-CO2: part of, ISS

Organism: Galago senegalensis
